Organism: Homo sapiens
Source: Enrichr library DisGeNET
Set type: genes associated with a disease
Resource: https://www.disgenet.org

Genes (20):
ABCA1, AHR, ALMS1, ANGPTL3, APOA1, APOA5, APOE, CETP, CRP, ESR1, LCAT, LDLR, LMNA, LPA, MMRN1, PLTP, PPARG, PPP1R3A, SLC25A13, SMPD1

Gene list: Hypoalphalipoproteinemias
